Transcription factor: CCDC17 (coiled-coil domain containing 17)
Species: Homo sapiens
Database: ChEA3 tissue library, prostate
Content: genes co-expressed with the factor in samples of this tissue

Co-expressed genes (300):
ARMH1, TFAP2E, FAAHP1, GFI1, SMIM1, CPLANE2, KCNA3, TLCD4-RWDD3, ANO7L1, SPATA1, RP5-1052I5.2, EXTL1, CIROZ, ZFP69, BMP8A, TSSK3, ELOCP19, TNNI3K, RHCE, RP4-635E18.9, PPM1J, GPR61, C1QTNF12, ZNF683, CD101,
SYT6, ADORA3, TAL1, SPAG17, RBP7, FAM167B, RP11-490K7.4, RP11-767N6.2, RP11-58A11.2, TEKT2, ATXN7L2, CALML6, PLPPR4, NPPA, COL24A1, RSPO1, RPS15AP10, GIPC2, DYNLT4, FAM229A, PLA2G5, KIF17, TMIGD3, RP4-740C4.5, CORT,
DCDC2B, ZNF691, SVBP, ZMYND12, KCNA2, CCDC163, ST6GALNAC3, FAM110D, MDS2, AKR7A3, FTH1P1, DIRAS3, SLC30A2, CFAP276, PTPN22, RAB42, GPATCH3, RP11-345P4.6, TEX38, ST3GAL3, IL23R, AKR7L, EVA1B, SLC45A1, SLC1A7,
TNFRSF8, ANKRD13C-DT, EFCAB7, BEST4, MMEL1, XKR8, WNT4, SLC25A34, DISP3, ZFP69B, LURAP1, LCK, GPX7, MASP2, OXCT2, SLC66A1, BEND5, PERM1, ZSCAN20, MCOLN2, FOXO6, ZSWIM5, AMIGO1, UBXN10, AGMAT,
DDX11L9, C1orf162, BCL2L15, TBX15, RP11-486B10.4, FPGT-TNNI3K, TAFA3, CFAP57, SLC5A9, CYB561D1, FNDC5, HES5, PPIEL, S1PR1, CHD5, CTRC, PARS2, SYPL2, CD58, GPR3, ZBTB17, OSCP1, ZBTB48, RWDD3, PAFAH2,
KTI12, SCNN1D, HCRTR1, RP11-244H3.4, SLC35E2A, MIIP, C1orf159, TRIM62, ERICH3, RP5-864K19.6, UBL4B, SHISAL2A, ATG4C, EPHX4, FHL3, ANKRD65, CCDC24, CZIB, CASP9, DMBX1, PRDM16, PYHIN1, MTMR9LP, TAS1R3, TRIM45,
SLC22A15, C1orf50, AP4B1, MKNK1, DIO1, MYCL, LLNLF-173C4.2, EXO5, GJA9, CD2, MUTYH, AUNIP, DRAM2, BMP8B, WRAP73, CSMD2, TP73, GABRD, CC2D1B, CYP4Z1, PLEKHN1, PANK4, TOE1, GJA4, CENPS-CORT,
RP11-570L14.1, NECAP2, PLA2G2D, IFNLR1, KYAT3, RHBDL2, CA6, IQCC, TEX46, ZMYM6, DENND2D, CCDC28B, AC008759.1, TMEM39B, AK5, KCNAB2, BDKRB1, KANK4, CASS4, SNIP1, HMGCL, FRRS1, DFFB, TRMT13, DNAI4,
C1orf174, IAPP, SEPTIN14, SLFNL1, RNF220, RP4-730K3.3, TMEM234, GBP5, STXBP3, HPDL, PITHD1, AMPD2, LAPTM5, NAP1L4P1, ZNF593, GRIK3, RHBG, AMY2B, PHTF1, MED18, DYNLT5, ALX3, RP11-465B22.3, TMEM61, ERMAP,
GMEB1, C1orf216, PDIK1L, MORN1, TRIT1, IGSF21, MPL, TMEM167B, NDE1P2, IL12RB2, CELA2B, LSM10, PIGV, MOB3C, SYDE2, VTCN1, HENMT1, PODNL1, TRNAU1AP, FPGT, ADGRB2, NFYC, MECR, CNKSR1, MTF2,
ZYG11A, RP1-39G22.4, TMEM35B, WDR47, C1orf52, ST7L, E2F2, LDLRAP1, ABCA4, NPHP4, KRT18P57, CPLX4, CLCNKA, FCGR1BP, DLGAP3, ANKRD35, RP4-631H13.6, CD160, ZNF215, RP11-426L16.10, RP4-803A2.2, SMIM12, MTFR1L, FAM43B, RP11-460G11.2,
PAX4, PHC2, L1TD1, DNAI3, TSLIG1, SNTG1, THAP3, CIMIP5, TMEM53, FOXD2, RP11-460I13.6, SPATA21, PGAM1P11, CELA2A, HTR1D, ALPL, BSND, DDX11L1, CFAP299, SPOCD1, ANKRD34A, LDLRAD2, PRDX3P2, ADPRS, CD164L2
